# NCOA4 (nuclear receptor coactivator 4)

Organism: Homo sapiens
Source: ChIP-Atlas target genes
Method: ChIP-seq peaks within 1 kb of the transcription start site, averaged over public experiments; at most 1,000 genes are listed

Genes ranked by mean peak score (217):
SURF6, TMEM167B, PSMD3, EXOC2, LACTB, MTRNR2L8, MRPS15, MRPS23, CCDC59, MLST8, SNRPB2, H4C1, H3C1, INO80, KDM8, MTRNR2L2, RGPD2, RGPD1, POMT1, AMBRA1, WDR74, PUS10, PEX13, ARHGEF1, PTCD1,
CPSF4, PALB2, DCTN5, POU3F2, EIF2B3, COX19, RPL22, ZNHIT3, SCML1, H4C9, TNFSF9, MOB1B, SIRT4, RBSN, NUP214, GINS3, YARS1, S100PBP, SWSAP1, POC1B-GALNT4, ATXN2L, RIF1, DPH1, PEX16, CCDC12,
THAP11, TAF3, RSRC1, MTRNR2L9, KLHDC10, DACH1, NFE2, H4C16, RPS15A, POLDIP3, MAN2A2, MARCHF2, SH2B1, SERPINA7, UBFD1, EARS2, PNPLA6, SPACA6, PHF19, MTRNR2L10, MTRNR2L6, HFM1, PSD, NDUFA5, PLA2G15,
H4C12, LZTR1, FABP6, MTRNR2L1, ZNF335, BRD7, ECE1, MARK4, C21orf58, PAXBP1, TTI2, PPP1R15B, COPS4, SPRING1, RNFT2, COL6A1, CMIP, TCF4, LGR6, BTN2A2, PRAME, HSPA2, H3C7, H3C10, CYP4F11,
TMEM8B, RBBP5, PSMA1, FAM221B, USP17L5, USP17L30, USP17L29, USP17L28, USP17L27, USP17L26, USP17L25, USP17L24, RUNX2, VAMP4, NECTIN2, TMEM98, FAN1, USP35, KCTD21, AR, RIMBP3C, RIMBP3B, GAGE2C, GAGE2B, GAGE2A,
ATXN7L2, GDF11, CACNB3, PHYH, EHBP1L1, PCNX3, MAP3K11, FCHO1, WASHC2C, SUPV3L1, HEATR5A, YJU2, RWDD1, CRKL, DYNLT2B, RAF1, ASGR2, ZDHHC5, KXD1, GP1BB, RPL35A, NUP155, DRC9, C12orf57, ZCCHC24,
RPS8, PDE4A, ERAP1, DHDDS, ARL14EP, ZDHHC12, RFX1, ORC4, MBD5, HSP90AB1, BAG6, SKIC3, ARSK, SCP2, H4C11, CDC42BPG, PPIL2, BRAP, ACAD10, WASF2, TKT, UBE2I, EBI3, DCLRE1B, AP4B1,
TIMM17A, LSM8, SSBP1, POTEF, PLEKHA4, HARS2, HARS1, PEX14, POLR2J3, TBXA2R, OSCAR, NDUFA3, SMN2, SMN1, C2CD2, SNRPE, RAB7B, TOMM40, PAK1IP1, C6orf52, PTMS, R3HCC1, IL33R, DYNC2I1, CCDC187,
THAP7, ARSA, SMAP2, ARFGEF2, ANXA2, RBM48, PEX1, DLAT, SOX5, VANGL1, ADPRS, ZSCAN25, TRAPPC9, ZNF260, MUC1, ZSCAN26, PCGF3
